# RNA Polymerase II Promoter Escape

Organism: Homo sapiens
Source: miEAA, miRPathDB Reactome mature

microRNAs (5):
hsa-miR-1180-3p, hsa-miR-200c-5p, hsa-miR-550a-3p, hsa-miR-6508-5p, hsa-miR-8067
